# voltage-gated potassium channel complex

Organism: Macaca mulatta
Source: Gene Ontology annotations
Aspect: cellular component
Evidence codes: IBA biological aspect of ancestor; IEA electronic annotation; ISS sequence or structural similarity

A protein complex that forms a transmembrane channel through which potassium ions may cross a cell membrane in response to changes in membrane potential.

Genes annotated directly (5):
- VAMP2 (vesicle associated membrane protein 2): colocalizes with, ISS
- KCNS1 (potassium voltage-gated channel modifier subfamily S member 1): part of, IEA; IBA; ISS
- AMIGO1 (adhesion molecule with Ig like domain 1): colocalizes with, IBA; IEA
- CTTN (cortactin): colocalizes with, IEA
- KCNE3 (potassium voltage-gated channel subfamily E regulatory subunit 3): part of, IBA | colocalizes with, IEA

Genes annotated directly: part of, IEA; IBA (11):
- KCNC2 (potassium voltage-gated channel subfamily C member 2)
- KCNQ3 (potassium voltage-gated channel subfamily Q member 3)
- KCNAB2 (potassium voltage-gated channel subfamily A regulatory beta subunit 2)
- KCNMB1 (potassium calcium-activated channel subfamily M regulatory beta subunit 1)
- KCNMB3 (potassium calcium-activated channel subfamily M regulatory beta subunit 3)
- KCND3 (potassium voltage-gated channel subfamily D member 3)
- KCNQ5 (potassium voltage-gated channel subfamily Q member 5)
- KCNQ2 (potassium voltage-gated channel subfamily Q member 2)
- KCNG3 (potassium voltage-gated channel modifier subfamily G member 3)
- DPP6 (dipeptidyl peptidase like 6)
- DPP10 (dipeptidyl peptidase like 10)

Genes annotated directly: part of, IBA (5):
LOC114669762 KCNQ4 KCNIP3 KCNE4 TRAPPC1

Genes annotated directly: part of, IEA (12):
AKAP9, CALM3, CNTNAP2, KCNAB1, KCNF1, KCNH2, KCNJ2, KCNJ3, KCNJ5, KCNJ6, KCNJ9, KCNMA1

Genes annotated directly: part of, IBA; IEA (36):
KCNIP4, LRRC55, LRRC38, KCNA2, KCND2, KCNQ1, MRPS6, KCNC3, KCNG2, KCNA3, KCNH5, LRRC26, KCNE5, KCNS3, KCNMB2, KCNMB4, LRRC52, KCNB2, KCNV1, KCNA6, KCNC1, KCNA5, KCNB1, KCNV2, KCNA1,
KCNC4, KCND1, KCNG1, KCNA7, KCNG4, KCNS2, KCNIP1, KCNH1, KCNA10, KCNA4, KCNIP2

Further genes annotated to more specific terms (5):
HCN4, HCN3, HCN1, HCN2, KCNK1

Identifier: GO:0008076
Synonyms: voltage gated potassium channel complex; voltage-dependent potassium channel complex; voltage-sensitive potassium channel complex
Parent terms: is a potassium channel complex; is a plasma membrane protein complex
Child terms with annotated genes: Kv4.2-KChIP2 channel complex (2); Kv4.3-KChIP1 channel complex (2); HCN channel complex (4); inward rectifier potassium channel complex (5)
